pelvic inflammatory disease
Homo sapiens, Rat Genome Database disease ontology annotations

A female reproductive system disease that is characterized by an infection of the female reproductive organs.

Identifier: DOID:1003
Synonyms: adnexitis; inflammatory pelvic diseases; PID
Parent terms: is a bacterial infectious disease; is a Pelvic Infection; is a Adnexal Diseases
Child terms with annotated genes: endometritis (6); salpingitis (1)
Evidence codes: IAGP association of genotype and phenotype; IEP expression pattern; ISO sequence orthology

Genes annotated directly (4):
- IL4 (interleukin 4): treatment, ISO PMID:24589604
- DOCK11 (dedicator of cytokinesis 11): IAGP from ClinVar
- PTX3 (pentraxin 3): IEP PMID:21679133
- CRP (C-reactive protein): IEP PMID:21679133

Further genes annotated to more specific terms (7):
- CASP3 (caspase 3)
- CASP6 (caspase 6)
- CASP7 (caspase 7)
- CASP9 (caspase 9)
- CFTR (CF transmembrane conductance regulator)
- IL1A (interleukin 1 alpha)
- TREM1 (triggering receptor expressed on myeloid cells 1)
